GO term: negative regulation of fibroblast growth factor production
Species: Homo sapiens
Database: Gene Ontology annotations
Description: Any process that decreases the rate, frequency or extent of the appearance of a fibroblast growth factor due to biosynthesis or secretion following a cellular stimulus, resulting in an increase in its intracellular or extracellular levels.
Identifier: GO:0090272
Parent terms: is a negative regulation of cytokine production; is a regulation of fibroblast growth factor production
Regulates: negatively regulates fibroblast growth factor production
Aspect: biological process
Evidence codes: IDA direct assay; IMP mutant phenotype

Genes annotated directly (4):
- MIR152 (microRNA 152): involved in, IMP (has input FGF2) PMID:25190353
- MIR205 (microRNA 205): involved in, IMP (has input FGF2) PMID:27362808
- MIR195 (microRNA 195): involved in, IMP (has input FGF2) PMID:26823724
- RGCC (regulator of cell cycle): involved in, IDA (has input FGF2) PMID:19652095

Complexes and other annotated entities (1):
- hsa-miR-146b-5p: involved in, IDA PMID:26338965
